aMEF-2
Homo sapiens, Harmonizome dataset MotifMap Predicted Transcription Factor Targets

Set type: transcription factor
Association: target gene-transcription factor associations predicted using known transcription factor binding site motifs
Measurement: association by computational motif search

Genes (14):
ACACB CPNE2 CRTAP FEZF2 IL17B KLHL40 LMO7 MAP7D1 MYH7B PHKA2 SERGEF SMTNL1 SPEG ZMIZ1
